# phospholipid:diacylglycerol acyltransferase activity

Organism: Rattus norvegicus
Source: Gene Ontology annotations
Aspect: molecular function
Evidence codes: IEA electronic annotation; ISO sequence orthology

Catalysis of the reaction: a glycerophospholipid + a 1,2-diacyl-sn-glycerol = a monoacylglycerophospholipid + a triacyl-sn-glycerol.

Genes annotated directly (1):
- Tmem68 (transmembrane protein 68): enables, IEA; ISO

Identifier: GO:0046027
Parent terms: is a acyltransferase activity, transferring groups other than amino-acyl groups
